Organism: Homo sapiens
Source: Enrichr library Rummagene transcription factors
Set type: gene sets mined from supplementary tables of open-access papers
Resource: https://rummagene.com/

Genes (191):
ABCC2 ACSBG2 ACTRT3 ADCY10 ADGRG6 ADGRL2 ADRB1 AFAP1L2 AJM1 ALOX15 ALOXE3 AOC2 AOC3 ATAD3A ATAD3B ATAD3C BAG3 BCAR3 BEND4 BNIPL CACNA1I CACYBP CARTPT CCDC54 CCNA2
CENPA CHAC1 CHORDC1 CHRNA5 CLEC18A CLEC18B CLEC18C CNTFR CRABP1 CYP39A1 DCAF4 DCAF4L1 DCAF4L2 DEDD2 DMRTC1 DMRTC1B DNAJA1 DNAJA4 DNAJB1 DNAJB4 DPEP1 EBF3 EGFR EVC2 FAM90A1
FAM90A10 FAM90A12 FAM90A13 FAM90A14 FAM90A15 FAM90A16 FAM90A17 FAM90A18 FAM90A19 FAM90A20 FAM90A22 FAM90A23 FAM90A24 FAM90A26 FAM90A27P FAM90A2P FAM90A5 FAM90A7 FAM90A8 FAM90A9 FKBP4 FOXB1 FOXD4 FOXD4L1 FOXD4L3
FOXD4L4 FOXD4L5 FOXD4L6 FSCN3 FUT7 FZD10 GFRA1 GPR4 GYS2 HIBCH HS3ST2 HS3ST3A1 HS3ST4 HSP90AA1 HSP90AA4P HSPA1A HSPA1B HSPA1L HSPA4 HSPA4L HSPB1 HSPD1 HSPH1 HUNK HYPK
IL3RA IQCF1 JDP2 JMJD6 KCNA3 KCTD14 KLC3 KLF15 KLHL1 KLHL30 LAMP3 LCN10 LRTM3 LSMEM1 LVRN LY6K MAPK4 MASP2 MEP1B MICA MICB MISP MKNK2 MLKL MMP10
MT1X MT2A MYORG NPC1L1 NR1D1 NUPR1 NWD2 OIT3 OLFM2 OSGIN1 P4HA2 PCBD1 PCDH19 PERM1 PLOD1 PLPPR5 PNLDC1 PNPLA1 PPEF2 PPID PRICKLE2 PSPN PYCR1 RANBP2 RAX
RIPOR3 SACK1E SALL3 SBK1 SERPINH1 SESN2 SH3BGR SIAH2 SIX4 SLC25A51 SLC25A52 SLC3A2 SLC7A5 SLC7A9 SMTN SPINDOC SPR STIP1 TCAP TENT5A TMEM79 TMEM95 TMIE TNNT1 TRAF2
TRIM61 TSHZ1 TSSK4 ULBP1 ULBP2 ULBP3 UPK1A VHL VSIR ZFAND2A ZFPM2 ZKSCAN7 ZNF473 ZNF516 ZNF729 ZNF852

Set: PMC6855629-pone.0225186.s005.xlsx-Sheet1-DEGs Upregulated In The Low MEIS1 Content Thalamus MEIS1
Study: PMC6855629
